Macrophage, Airway
Mus musculus, CellMarker 2.0

Cell Ontology: CL:0000235
Papers: IFN-γ is essential for alveolar macrophage-driven pulmonary inflammation in macrophage activation syndrome. JCI insight 2021 (PMID 34314387)
Tissue: Airway
Condition: normal

Marker genes (3):
- Ccr5 (C-C motif chemokine receptor 5): experiment (PMID 34314387)
- Cd14 (CD14 antigen): experiment (PMID 34314387)
- Mafb (MAF bZIP transcription factor B): experiment (PMID 34314387)
